Organism: Homo sapiens
Source: ChEA3 tissue library, ovary
Content: genes co-expressed with the factor in samples of this tissue

Co-expressed genes (300):
ITGB4 LRRN4 UPK3B DOK7 TMEM151A LFNG RUNX3 SCNN1D HBA1 RIPOR3 HBB PLXNB2 INF2 D2HGDH NCOR2 KMT2B DSCAML1 FCMR OBSCN RNF44 LMTK1 ARHGAP23 ZMIZ2 CH17-39B16.5 MGRN1
GGA2 CARNS1 LAMA5 EP400 SASH3 CTDSP1 LRFN3 TTYH3 DOCK6 PLXNA1 ARHGAP4 VEGFB HCFC1 LMX1B SCRN2 GALNT17 RAI1 APLP1 SLC66A1 AKT1 PVALEF CDK18 ESCO1 MUC5B RP11-274B21.2
CLIP3 TRAPPC12 RP11-680G24.4 PRDM16 TSSK1B BRD4 ADGRA2 DGKQ TNXB ADRA2A MAML3 IGLV3-27 RAD9A TBC1D10C RNH1 SH3TC1 CHERP FLG MGAT3 PFKL NR2F2 CELSR1 LRP3 DTNA TOP3B
ZNF565 SRCAP RP11-93O14.1 SDK2 GRK2 ALG1L11P GSE1 PEPD DAPK1 AC083899.1 FBLN2 CHFR RPL19P11 DVL3 WFS1 QTRT1 MNT SLC34A1 ATP11A UNC13D KSR1 WNT10A PKN1 TRIM46 MLNR
SLC16A5 MYO9B PLEKHG6 ABCC1 EEF1DP1 CBX4 AGRN NGFR TRMT44 CUX1 RP11-210L7.1 PACS2 GAK ACVR1B TMC8 AKNA MIB2 CCL19 RP11-344L21.1 ZDHHC19 FSCN2 CD3E CORO1A RFX1 CCL21
PASK MAMDC4 ELF4 INTS1 MECP2 IGLV9-49 RP11-716A19.3 UNC5B AHDC1 ULK1 CRB2 FOXK1 PDE9A LCNL1 PKD1P1 KCNT1 GNG13 KLHL25 NAPSB ARNT2 PHRF1 NOTCH1 RASGRP2 GJC2 CARMIL2
DUSP8 CCDC88C GIPC1 RUNX1 PTPRCAP IQSEC2 CRTC1 TNFRSF4 ZSWIM4 FGF18 UBE2O KDM4B ZNF236 MTCL2 ZNF513 GAS1 UBAP1L VWC2 VENTXP5 CSK FNDC9 MBD1 PPP1R13B ABHD15 DIPK1C
ADRA2C SCTR ARHGEF17 GALNS S1PR4 IFNLR1 HSPB7 LRRC71 XXCOS-LUCA11.5 MN1 ATN1 ZNF362 CLEC16A TBC1D22A DENND4B H6PD VANGL2 CDC5L CICP14 NFATC1 CABYR ZAP70 DIP2A ARID1A ATP2A3
RASAL3 PI4KAP2 CD79B CD22 CROCC GPR146 IL16 TESK1 OVOL3 CRYBG2 TTC7A BCL2L1 NLRC3 BRD1 TSC2 DTX2P1 CCDC24 CFAP157 IKZF1 ADAM8 AC012362.3 AANAT BCL9L ZIC1 MAU2
MLXIP PCDHA12 SPOCK2 RHBDF1 MAN2C1 AP1G2 COL6A2 MRNIP ASPNAT ZNF815P SH3BP4 RP11-47F1.1 UVSSA KMT2D TMEM129 ADAMTS7 RPTOR SPAAR ZSCAN25 SLC12A7 ZMIZ1 COL6A1 MICALL2 SBF1 PCDHAC2
ZBTB45 MLLT6 SMPD3 EPS15L1 PCNX3 MCF2L EPS8L1 POM121 KRTAP5-1 SNX8 ADGRG5 UBAP2L IGHG2 HK2 TET3 CCDC85C CLDN15 GPR137 RNF152P1 HDAC4 SLC2A6 SLC22A23 GRAMD1A PPL COL9A3
MEX3A CACTIN ADGRL1 ZFHX3 CACNA2D2 CXXC1 JMJD7-PLA2G4B ODAD3 MYO15B RHOQP1 RBM33 RP11-274B21.12 EIF3FP1 AC127070.1 ESRRAP1 H2BP1 PKD1P6 GIGYF1 HINT3 ENGASE CICP3 PAX8 CD37 PTGER1 CRIPAK

Transcription factor: MYRF (myelin regulatory factor)
